Organism: Bos taurus
Source: Gene Ontology annotations
Aspect: molecular function
Evidence codes: IEA electronic annotation; ISS sequence or structural similarity

Genes annotated directly (4):
- NLRP5 (NLR family pyrin domain containing 5): enables, ISS
- OOEP (oocyte expressed protein): enables, ISS
- PADI6 (peptidyl arginine deiminase 6): enables, IEA
- TLE6 (TLE family member 6, subcortical maternal complex member): enables, IEA

GO term: structural constituent of cytoplasmic lattice
The action of a molecule that contributes to the structural integrity of cytoplasmic lattice of the the mammalian ooplasm.
Identifier: GO:0140094
Parent terms: is a structural molecule activity
